clathrin-coated pit
Xenopus tropicalis, Gene Ontology annotations

A part of the endomembrane system in the form of an invagination of a membrane upon which a clathrin coat forms, and that can be converted by vesicle budding into a clathrin-coated vesicle. Coated pits form on the plasma membrane, where they are involved in receptor-mediated selective transport of many proteins and other macromolecules across the cell membrane, in the trans-Golgi network, and on some endosomes.

Identifier: GO:0005905
Synonyms: coated pit
Parent terms: is a membrane; part of endomembrane system
Child terms with annotated genes: clathrin coat of coated pit (13)
Aspect: cellular component
Evidence codes: IBA biological aspect of ancestor; IEA electronic annotation

Genes annotated directly (3):
- picalm (phosphatidylinositol binding clathrin assembly protein): located in, IEA | is active in, IBA
- fcho2 (FCH and mu domain containing endocytic adaptor 2): located in, IEA | is active in, IBA
- fcho1 (FFCH and mu domain containing endocytic adaptor 1): located in, IEA | is active in, IBA

Genes annotated directly: located in, IEA (21):
ap1s1, ap1s2, ap1s3, arrb1, atat1, cttn, dnm1, dnm1l, dnm2, fchsd2, itsn1, ldlr, lrp8, myo6, ocrl, rab35, rab35l, sgip1, sh3bp4, tnk2, vldlr

Genes annotated directly: is active in, IBA (4):
- gas7 (growth arrest specific 7)
- snap91 (synaptosome associated protein 91kDa)
- picalml (phosphatidylinositol binding clathrin assembly protein like)
- dab2 (Dab, mitogen-responsive phosphoprotein, homolog 2)

Further genes annotated to more specific terms (13):
- ap2a1 (adaptor related protein complex 2 subunit alpha 1)
- ap2a2 (adaptor related protein complex 2 subunit alpha 2)
- ap2b1 (adaptor related protein complex 2 subunit beta 1)
- ap2m1 (adaptor related protein complex 2 subunit mu 1)
- ap2s1 (adaptor related protein complex 2 subunit sigma 1)
- clta (clathrin light chain A)
- cltb (clathrin, light chain B)
- cltc (clathrin, heavy chain (Hc))
- cltcl1 (clathrin heavy chain like 1)
- eps15 (epidermal growth factor receptor pathway substrate 15)
- eps15l1 (epidermal growth factor receptor pathway substrate 15-like 1)
- slc18a3 (solute carrier family 18 (vesicular acetylcholine transporter), member 3)
- ston1 (stonin 1)
